Organism: Saccharomyces cerevisiae S288C
Source: Gene Ontology annotations
Aspect: molecular function
Evidence codes: EXP inferred from experiment; IBA biological aspect of ancestor; IEA electronic annotation; IMP mutant phenotype; RCA reviewed computational analysis

Genes annotated directly (1):
- OLE1: enables, EXP PMID:16443825; IMP PMID:1978720; EXP PMID:2674136; EXP PMID:7947684; 4 more

GO term: stearoyl-CoA 9-desaturase activity
Catalysis of the reaction: 2 Fe(II)-[cytochrome b5] + 2 H+ + O2 + octadecanoyl-CoA = (9Z)-octadecenoyl-CoA + 2 Fe(III)-[cytochrome b5] + 2 H2O.
Identifier: GO:0004768
Parent terms: is a acyl-CoA desaturase activity
